# Myoepithelial cells

Organism: Mus musculus
Source: PanglaoDB
Organ: Smooth muscle
Germ layer: Mesoderm

Canonical markers (5):
Actg2, Krt14, Krt5, Myl9, Mylk

Other markers (19):
- Acta2 (actin alpha 2, smooth muscle, aorta)
- Cd109 (CD109 antigen)
- Cdh3 (cadherin 3)
- Cnn1 (calponin 1)
- Egfr (epidermal growth factor receptor)
- Fst (follistatin)
- Grwd1 (glutamate-rich WD repeat containing 1)
- Krt17 (keratin 17)
- Lamb3 (laminin, beta 3)
- Lamc2 (laminin, gamma 2)
- Mdfi (MyoD family inhibitor)
- Mme (membrane metallo endopeptidase)
- Myh11 (myosin, heavy polypeptide 11, smooth muscle)
- Ngfr (nerve growth factor receptor (TNFR superfamily, member 16))
- Pxn (paxillin)
- Serpinb5 (serine (or cysteine) peptidase inhibitor, clade B, member 5)
- Sfn (stratifin)
- Smim3 (small integral membrane protein 3)
- Sphk1 (sphingosine kinase 1)
